Organism: Homo sapiens
Source: miEAA, miRTarBase mature

microRNAs (36):
- hsa-miR-146a-5p
- hsa-miR-146b-5p
- hsa-miR-15a-5p
- hsa-miR-15b-5p
- hsa-miR-16-5p
- hsa-miR-195-5p
- hsa-miR-3136-3p
- hsa-miR-3714
- hsa-miR-424-5p
- hsa-miR-4426
- hsa-miR-4475
- hsa-miR-4642
- hsa-miR-4647
- hsa-miR-4662b
- hsa-miR-4699-5p
- hsa-miR-4724-5p
- hsa-miR-488-3p
- hsa-miR-497-5p
- hsa-miR-498-5p
- hsa-miR-510-3p
- hsa-miR-548an
- hsa-miR-5589-3p
- hsa-miR-5681a
- hsa-miR-578
- hsa-miR-6515-3p
- hsa-miR-6730-5p
- hsa-miR-676-5p
- hsa-miR-6760-5p
- hsa-miR-6838-5p
- hsa-miR-6878-5p
- hsa-miR-6892-5p
- hsa-miR-7153-5p
- hsa-miR-7155-3p
- hsa-miR-8060
- hsa-miR-891b
- hsa-miR-92a-3p

microRNA set: SRPRB
